# 2-methyl-3-hydroxybutyric aciduria

Organism: Homo sapiens
Source: DisGeNET, all sources
Class: Disease or Syndrome

Score 0.3 or more (1):
HSD17B10

Score below 0.1, mostly text-mined (7):
- ACADSB (acyl-CoA dehydrogenase short/branched chain)
- AUH (AU RNA binding methylglutaconyl-CoA hydratase)
- DHCR7 (7-dehydrocholesterol reductase)
- MX1 (MX dynamin like GTPase 1)
- ACAD8 (acyl-CoA dehydrogenase family member 8)
- ROGDI (rogdi atypical leucine zipper)
- FSIP1 (fibrous sheath interacting protein 1)

UMLS: C3266731
